PPARA (peroxisome proliferator activated receptor alpha)
Homo sapiens, ChEA3 tissue library, lung

Content: genes co-expressed with the factor in samples of this tissue

Co-expressed genes (300):
SLC4A1, BCDIN3D, GPLD1, KLLN, SLC30A7, AMER3, ZNF268, MTHFD2P1, KCNJ3, EFR3B, PCNX2, GDPGP1, PCDHB1, SULT1A1, FBXL17, SCUBE1, TTC39C, LRRC37A, TRIM72, RP5-994D16.11, PPM1N, EMX2, LLNLF-187D8.1, DCUN1D3, RP11-334E6.2,
DNASE1, ZNF333, DPP6, GPR35, AC083899.1, SDC3, RP11-93O17.2, HMGN1P14, TOX4, ARID3A, BTBD9, RP11-451G4.2, FAM184B, SLC2A4, KLHL30, RP11-113I24.1, FAM110B, ACVR2A, RP4-569D19.5, SYT14, ZNF280B, TRIM41, KXD1, MDGA2, CNKSR2,
FADS3, PRCP, PDGFA, GPATCH2, PGBD4, SLC26A4, ZNF578, SLC25A48, SHOX, PARD6B, CYCSP35, PDE11A, USF1, DAW1, GPR85, MARVELD3, LRRC4C, TIMM50, CCNC, CNR2, TNFRSF13C, KIAA1210, SLC3A1, RP11-503N18.5, SPATA17,
SUZ12P1, ENPP1, AC091493.1, SLC60A2P1, ZNF652, FGF8, LYPD4, ZNF66, ZNF570, FGF18, CACNA1A, CELF4, RSRC1, FAM234B, ZNF546, RAD52, UBTFL9, PPIL6, CPEB1, BTBD7P1, RP11-43P5.1, MYOG, ADNP, CDKL1, ERCC4,
GRM3, U2AF1L4, NTNG1, ABC7-42418200C9.1, NR6A1, PLCE1, MOGAT3, SENP2, ZSWIM1, AC000367.1, ANKS4B, SLC17A8, BROX, DCLRE1C, FGF12, ZNF26, ACVR2B, PLEKHA3, FMR1, BAP1, RPS3AP46, SSH1, RSKR, TIAL1, GCNT4,
FAM76A, SFI1, ZNF100, RBFOX3, RNASEH2B, PTGIR, BAG4, ZNF70, NKX3-1, NOX4, PAX5, SERAC1, GCM1, HTATSF1P1, ALG14, MIA2, CELF5, GABBR2, RBM22P2, RPGRIP1, RPS2P45, DPF3, AC073055.2, PCDH9, DR1,
RHD, ZNF483, OSBPL6, ZNF397, PRKN, RP11-820K3.2, GRIN2A, TRPM4, ZNF284, PCDHGB6, PCDHGA10, RP11-354K4.1, CD47, NEUROD1, ZNF320, SHROOM1, CTSLP2, RP11-38O23.4, ZBTB20, CT55, CTD-2062F14.2, KANK1, METTL16, ANKS1B, WNT3,
PIGX, CHST5, ZNF414, CADPS, ADH6, SPMIP5, ME2, IBA57, CACNG2, BPNT1, NMD3, RAB12, C10orf67, CSF2RA, FAM124A, HAUS5, COMMD4, RNF150, GPM6B, AL513523.1, AL513523.2, PAK3, WIPF3, NIFKP4, MSX1,
IL5RA, TCEANC, MON1B, SYCP3, MYH7B, MEMO1, RP11-473P24.2, ICA1L, PLD5, ZC2HC1C, LGI1, LPIN3, ARHGAP44, RND2, ZNHIT1, RP1-34L19.1, SRGAP2B, DSTNP1, NOG, FOXB1, NEK8, EBF1, AHDC1, RP3-455H14.1, TRIM59,
ARIH1, SYT12, CAMK2B, CTD-2299E8.1, SCYL3, INTS6, SPATA4, NUDT6, SLITRK1, THRB, NLGN3, RAD54L2, SIX3, CACNA1E, RALYL, OPRK1, PDZD7, RPLP0P2, STRIP2, COMP, HNRNPA1P54, PIAS2, ZNF527, USP27X, RP11-324H7.1,
RP11-703I16.3, DAAM1, ANKRD13D, SLITRK4, NPAS3, PER2, CICP27, GJD2, RP11-484L7.1, TRIM45, CCNDBP1, FKBP9P1, TWIST1, ZNF969P, CRPPA, MAFF, FOXP2, GPR83, FBXO48, SLC25A45, OR5H1, RRN3P3, MARVELD2, TNRC6B, ZNF419,
ELAVL3, MS4A10, CEBPZOS, ZNF286B, TCEANC2, PRLHR, VDAC1P8, ZNF285, TIPE1, PEAK3, SEC63P2, RAD51C, RP11-123C21.2, AP1M1, HDHD3, VAMP2, RREB1, KBTBD7, DNMT3A, ZDHHC15, ZNG1E, ZNF688, AC074141.3, NPFFR1, TRIM38
